protein prenylation
Candida albicans SC5314, Gene Ontology annotations

The covalent attachment of a prenyl group to a protein; geranyl, farnesyl, or geranylgeranyl groups may be added.

Identifier: GO:0018342
Synonyms: protein amino acid prenylation
Parent terms: is a protein modification process; is a prenylation
Child terms with annotated genes: protein geranylgeranylation (2)
Aspect: biological process
Evidence codes: IEA electronic annotation; NAS non-traceable author statement

Genes annotated directly (2):
- BET4 (Rab geranylgeranyltransferase): acts upstream of or within, IEA
- RAM1 (protein farnesyltransferase): acts upstream of or within, NAS PMID:14653518

Further genes annotated to more specific terms (2):
- RAM2 (bifunctional protein farnesyltransferase/protein geranylgeranyltransferase)
- CDC43 (protein geranylgeranyltransferase type I subunit)
